Organism: Homo sapiens
Source: Alliance of Genome Resources disease annotations
Evidence codes: IAGP association of genotype and phenotype; IEA electronic annotation

Associated genes (3):
- MFSD8 (major facilitator superfamily domain containing 8): implicated via orthology, IEA based on Cln7 (Dme), Mfsd8 (Mmu) | implicated, IAGP
- ACVRL1 (activin A receptor like type 1): implicated via orthology, IEA based on sax (Dme)
- ACVR1 (activin A receptor type 1): implicated via orthology, IEA based on sax (Dme)

Disease: neuronal ceroid lipofuscinosis 7
A neuronal ceroid lipofuscinosis that is characterized by late-infantile onset of symptoms (seizures or motor impairment followed by mental regression, myoclonus, speech impairment, loss of vision, and personality disorders) and has material basis in homozygous or compound heterozygous mutation in the MFSD8 gene on chromosome 4q28.
Identifier: DOID:0110722
Synonyms: CLN7
Parent terms: is a autosomal recessive disease; is a neuronal ceroid lipofuscinosis
